phosphate ion transport
Escherichia coli K-12, Gene Ontology annotations

The directed movement of phosphate ions into, out of or within a cell, or between cells, by means of some agent such as a transporter or pore.

Identifier: GO:0006817
Parent terms: is a inorganic anion transport
Child terms with annotated genes: phosphate ion transmembrane transport (10); sodium-dependent phosphate transport (1)
Aspect: biological process
Evidence codes: IBA biological aspect of ancestor; IDA direct assay; IEA electronic annotation

Genes annotated directly (3):
- pstA (phosphate ABC transporter membrane subunit PstA): acts upstream of or within, IDA PMID:4570598
- pstB (phosphate ABC transporter ATP binding subunit): acts upstream of or within, IDA PMID:4570598
- pstS (phosphate ABC transporter periplasmic binding protein): acts upstream of or within, IDA PMID:4570598 | involved in, IBA

Genes annotated directly: involved in, IEA (4):
- phoB (DNA-binding transcriptional dual regulator PhoB)
- pitA (metal phosphate:H(+) symporter PitA)
- pitB (metal phosphate:H(+) symporter PitB)
- pstC (phosphate ABC transporter membrane subunit PstC)

Further genes annotated to more specific terms (4):
glpT uhpC uhpT yjbB
